Organism: Mus musculus
Source: MSigDB 2026.2.Mm, GO cellular component

Members (5):
Lamp1, Arl8b, Kif5b, Nkg7, Stxbp2

Gene set: GOCC_CYTOLYTIC_GRANULE_MEMBRANE
cytolytic granule membrane
Exact source: GO:0101004
